CTD Gene-Chemical Interactions
Organism: Homo sapiens
Source: Harmonizome
Chemical-gene interactions curated from literature

## XP 620
Genes: DGAT1

## Triazines
Compounds based on a triazine skeleton. (Chemical Entities of Biological Interest Ontology, CHEBI_38102)
Genes: CYP1A2, NQO1

## thamira parpam
Genes: CTSD, MPO

## Chlorthalidone
An isoindole that has formula C14H11ClN2O4S. (Chemical Entities of Biological Interest Ontology, CHEBI_3654)
Genes: REN, VEGFC

## 4-isopropylphenol
Genes: CYP2C8, CYP2C9, CYP3A4

## TS 108
Genes: ESR1, ESR2

## isoxaben
A benzamide obtained by formal condensation of the carboxy group of 2,6-dimethoxybenzoic acid and the amino group of 3-(3-methylpentan-3-yl)-1,2-oxazol-5-amine. (Chemical Entities of Biological Interest Ontology, CHEBI_63956)
Genes: NR1I2

## hecogenin
A triterpenoid that has formula C27H42O4. (Chemical Entities of Biological Interest Ontology, CHEBI_5633)
Genes: UGT1A4

## dimethoxon
Genes: ACHE, BCHE

## boldine
An isoquinoline alkaloid that has formula C19H21NO4. (Chemical Entities of Biological Interest Ontology, CHEBI_3148)
Genes: DRD1

## apaziquone
Genes: NQO1, SLC2A1

## laquinimod
Genes: CYP3A4

## 4-nitrophenyl laurate
Genes: CES1

## flucythrinate
An organofluorine acaricide that has formula C26H23F2NO4. (Chemical Entities of Biological Interest Ontology, CHEBI_34763)
Genes: AR, ESR1, NR1I2

## tandospirone
Genes: FOS

## L 657743
Genes: ADRA2C, GH1

## 2-bromopalmitate
Genes: PPARD, RXRA

## picrotoxinin
A furopyran that has formula C15H16O6. (Chemical Entities of Biological Interest Ontology, CHEBI_8206)
Genes: ESR1, FOS, GABRB3, GABRR3, MAPK1, MAPK3

## 7-methoxyresorufin
Genes: CYB5A, CYP1A2

## diferuloylputrescine
Genes: ABCG2, NOS2

## hwanggunchungyitang
Genes: CASP9, MAPK1, MAPK3

## dihydrocytochalasin B
Genes: FGR

## WAY-169916
Genes: AHR, ARNT, ESR1, ESR2, IL1B

## magnolialide
Genes: HEXB, IL4

## R116301
Genes: TACR1

## ibudilast
Genes: IFNG, IL12A, IL12B

## 3-methyleneindolenine
An indole that consists of 3H-indole bearing a methylene substituent at position 3. (Chemical Entities of Biological Interest Ontology, CHEBI_63905)
Genes: CYP1A1, CYP2A13, CYP2F1, CYP4B1

## dulcin
An urea that has formula C9H12N2O2. (Chemical Entities of Biological Interest Ontology, CHEBI_82462)
Genes: GNAT3

## tridecane
A straight chain alkane containing 13 carbon atoms. It forms a component of the essential oils isolated from plants such as Abelmoschus esculentus. (Chemical Entities of Biological Interest Ontology, CHEBI_35998)
Genes: CXCL8, IL1A, IL6

## CC 3052
Genes: TNF

